Disease: mitochondrial complex III deficiency nuclear type 6
Species: Rattus norvegicus
Database: Alliance of Genome Resources disease annotations
Description: A mitochondrial complex III deficiency characterized by onset in early childhood of episodic acute lactic acidosis, ketoacidosis, and insulin-responsive hyperglycemia, usually associated with infection and that has material basis in homozygous mutation in the CYC1 gene on chromosome 8q24.
Identifier: DOID:0080115
Synonyms: CYC1-RELATED CONDITION; MC3DN6
Parent terms: is a mitochondrial complex III deficiency
Evidence codes: IEA electronic annotation

Associated genes (1):
- Cyc1 (cytochrome c-1): implicated via orthology, IEA based on CYC1 (Hsa)
